Gene set: Modification-dependent Protein Catabolic Process (GO:0019941)
Species: Homo sapiens
Database: Enrichr library GO Biological Process 2026
Set type: genes annotated to a Gene Ontology biological process
Resource: http://www.geneontology.org/

Genes (224):
AMFR, ANAPC11, ANKIB1, AREL1, ARIH1, ARIH2, ARK2N, ARRB1, ARRDC1, ASB2, ATE1, ATXN3, BAG6, BFAR, BTRC, CBL, CBLC, CDC23, CDC34, CHFR, CNOT4, COP1, COPS3, CUL3, CUL7,
CUL9, DCST1, DDB1, DERL1, DERL2, DERL3, DTL, DTX3L, EDEM1, ELOC, ENC1, FAF1, FAU, FBXL14, FBXL4, FBXL7, FBXO10, FBXO11, FBXO21, FBXO22, FBXO4, FBXO45, FBXO7, FBXO8, FBXW11,
FBXW4, FBXW8, GET4, HACE1, HECW1, HECW2, HERC3, HERC4, HERC5, HERC6, HERPUD1, HUWE1, ISG15, ITCH, KCMF1, KCTD10, KCTD21, KCTD6, KEAP1, KIF12, KLF1, KLHL15, KLHL22, KLHL25, KLHL3,
KLHL8, LNX1, LONP1, MAGEF1, MDM2, MIB1, MKRN2, MYLIP, NDFIP1, NDFIP2, NEDD4, NEDD4L, NEDD8, NHLRC1, NPLOC4, NSFL1C, NTAN1, NUB1, OS9, PCYOX1, PCYOX1L, PINK1, PPP1R11, PRKN, PSMC2,
PSMD11, PSMD13, PSMD14, PSMD3, PSMD9, PSMF1, RBBP6, RBX1, RC3H1, RC3H2, RCHY1, RFFL, RHOBTB2, RLIM, RNF11, RNF111, RNF114, RNF123, RNF125, RNF126, RNF128, RNF13, RNF130, RNF133, RNF14,
RNF144A, RNF144B, RNF146, RNF148, RNF149, RNF150, RNF151, RNF166, RNF167, RNF168, RNF185, RNF19A, RNF19B, RNF20, RNF213, RNF215, RNF217, RNF25, RNF26, RNF34, RNF40, RNF41, RNF43, RNF5, RNF6,
RNF7, RNF8, RPGR, RPS27A, SIAH1, SIAH2, SMURF1, SMURF2, SPSB1, SPSB2, SPSB4, SQSTM1, STUB1, SYVN1, TAF1, TMEM129, TOLLIP, TOPORS, TRIM25, TRIM31, TRIM32, TRIP12, TRPC4AP, TTC3, UBA1,
UBA52, UBA6, UBAC1, UBB, UBC, UBD, UBE2A, UBE2B, UBE2C, UBE2D1, UBE2D2, UBE2D3, UBE2D4, UBE2E1, UBE2G1, UBE2G2, UBE2H, UBE2I, UBE2J2, UBE2K, UBE2L3, UBE2L5, UBE2L6, UBE2R2, UBE2S,
UBE3A, UBE3B, UBE3C, UBE4A, UBE4B, UBL4A, UBL7, UBQLN1, UBQLN2, UBQLN3, UBQLN4, UBQLNL, UBR3, UBR4, UBXN1, UFD1, UHRF1, USP33, VCP, WDR81, WDR91, XBP1, ZNRF3, ZNRF4
